Cell type: NA, Embryonic stem cells
Species: Homo sapiens
Database: singleCellBase
Subtypes: Kidney prog
Papers: Defifining the Teratoma as a Model for Multi-lineage Human Development
Tissue: Embryonic stem cells

Markers, PMID 33152263 (1):
WT1
